microRNA set: steroid metabolic process (GO:0008202)
Species: Rattus norvegicus
Database: miEAA, GO Annotations indirect mature

microRNAs (4):
- rno-miR-7a-5p
- rno-miR-132-3p
- rno-miR-23b-3p
- rno-miR-212-3p
